Organism: Rattus norvegicus
Source: Gene Ontology annotations
Aspect: biological process
Evidence codes: IDA direct assay; IEA electronic annotation; IGI genetic interaction; IMP mutant phenotype; ISO sequence orthology; ISS sequence or structural similarity

Genes annotated directly (9):
- Ank2 (ankyrin 2): involved in, IEA; ISO
- Diaph1 (diaphanous-related formin 1): involved in, ISO
- Itgb3 (integrin subunit beta 3): involved in, IDA PMID:7689577
- Kcnk16 (potassium two pore domain channel subfamily K member 16): involved in, IEA; ISO
- Lyn (LYN proto-oncogene, Src family tyrosine kinase): acts upstream of or within, ISO | involved in, IMP PMID:16177098
- Ms4a2 (membrane spanning 4-domains A2): involved in, IGI with Lyn PMID:16177098
- Ptk2b (protein tyrosine kinase 2 beta): involved in, ISS; ISO
- Tmem38a (transmembrane protein 38a): involved in, ISS
- Tmem38b (transmembrane protein 38B): involved in, ISS

Genes annotated directly: acts upstream of or within, ISO (9):
- Lime1 (Lck interacting transmembrane adaptor 1)
- Ubash3b (ubiquitin associated and SH3 domain containing, B)
- Coro1a (coronin 1A)
- Cyba (cytochrome b-245 alpha chain)
- Prkce (protein kinase C, epsilon)
- Prkd1 (protein kinase D1)
- Atg5 (autophagy related 5)
- Ngf (nerve growth factor)
- Ptpn6 (protein tyrosine phosphatase, non-receptor type 6)

Further genes annotated to more specific terms (67):
Abl1 Bdkrb1 F2rl3 Asph Tgfb1 Xcl1 Plcg1 P2ry6 Trdn Cxcl10 Dmd Mir1 Mir1a-1 Npsr1 Fkbp1b Gstm2 Casq1 Nol3 Calm2 Hrc Bax Capn3 Calml3 Gstm7 Cd19
F2 Ntsr1 Selenon Ednra Lhcgr Cxcr3 Camk2d Il13 Clic2 Ptgdr2 Akap6 Pdpk1 Gpr39 Cxcl9 Dbi Cacna1c F2r Trpc1 Chd7 Aplnr Casq2 Dhrs7c Snca Slc8a1 Cxcl11
Drd1 Thy1 Calm1 Fkbp1a Mettl21c Sri Gsto1 Mir133a1 Pde4d Calm3 Pln Tgfb2 Cemip Cx3cl1 Gper1 Fcrl5 Ryr2

GO term: regulation of release of sequestered calcium ion into cytosol
Any process that modulates the frequency, rate or extent of the release into the cytosolic compartment of calcium ions sequestered in the endoplasmic reticulum or mitochondria.
Identifier: GO:0051279
Synonyms: regulation of calcium ion (Ca2+) mobilization; regulation of calcium mobilization; regulation of cytoplasmic release of sequestered calcium ion (Ca2+); regulation of cytoplasmic release of stored calcium ion (Ca2+); regulation of release of stored calcium ion (Ca2+) into cytoplasm; regulation of release of stored calcium ion (Ca2+) into cytosol
Parent terms: is a regulation of calcium ion transmembrane transport
Regulates: regulates release of sequestered calcium ion into cytosol
Child terms with annotated genes: regulation of release of sequestered calcium ion into cytosol by sarcoplasmic reticulum (34); negative regulation of release of sequestered calcium ion into cytosol (11); positive regulation of release of sequestered calcium ion into cytosol (37); regulation of ryanodine-sensitive calcium-release channel activity (4)
